Organism: Homo sapiens
Source: Harmonizome dataset ENCODE Transcription Factor Binding Site Profiles (part 1 of 4)
Set type: transcription factor binding site profile
Association: gene-transcription factor binding site profile associations by binding of transcription factor near transcription start site of gene in cell line
Measurement: transcription factor DNA-binding by ChIP-seq

Genes (10896):
AAAS AACS AADAT AAGAB AAK1 AAMDC AAMP AANAT AAR2 AARS1 AARS2 AARSD1 AASDH AASDHPPT AATF ABCA1 ABCA11P ABCA15P ABCA17P ABCA3 ABCA5 ABCA7 ABCB10 ABCB6 ABCB7
ABCB8 ABCB9 ABCC1 ABCC10 ABCC3 ABCC4 ABCC5 ABCD1 ABCD3 ABCD4 ABCE1 ABCF2 ABCF3 ABHD10 ABHD11 ABHD12 ABHD13 ABHD14A ABHD14A-ACY1 ABHD14B ABHD15 ABHD17A ABHD17B ABHD17C ABHD18
ABHD2 ABHD3 ABHD4 ABHD5 ABHD6 ABHD8 ABI1 ABI2 ABITRAM ABL1 ABL2 ABLIM3 ABR ABRACL ABRAXAS1 ABRAXAS2 ABT1 ABTB1 ABTB2 ACAA1 ACAA2 ACACA ACAD10 ACAD11 ACAD8
ACAD9 ACADM ACADS ACADSB ACADVL ACAP2 ACAP3 ACAT1 ACAT2 ACBD3 ACBD4 ACBD5 ACBD6 ACBD7 ACCS ACD ACE ACER2 ACER3 ACIN1 ACLY ACO1 ACO2 ACOT11 ACOT13
ACOT2 ACOT7 ACOT8 ACOT9 ACOX1 ACOX3 ACP1 ACP2 ACP6 ACSF2 ACSF3 ACSL3 ACSL4 ACSS2 ACTA2 ACTB ACTL10 ACTL6A ACTL6B ACTMAP ACTN1 ACTN3 ACTN4 ACTR10 ACTR1A
ACTR1B ACTR2 ACTR3 ACTR3B ACTR5 ACTR6 ACTR8 ACTRT3 ACVR1 ACVR2A ACVR2B ACY1 ACYP1 ACYP2 ADAM10 ADAM12 ADAM15 ADAM17 ADAM19 ADAM22 ADAM9 ADAMTS1 ADAMTS14 ADAMTS15 ADAMTS3
ADAMTS4 ADAMTS5 ADAMTS6 ADAMTS9 ADAMTS9-AS2 ADAMTSL1 ADAMTSL4 ADAR ADARB1 ADAT1 ADAT2 ADAT3 ADCK1 ADCK2 ADCK5 ADCY3 ADCY9 ADD1 ADGB ADGRA2 ADGRA3 ADGRB2 ADGRF3 ADGRG6 ADGRL1
ADGRL2 ADH5 ADHFE1 ADI1 ADIPOR1 ADIPOR2 ADISSP ADK ADM ADM5 ADNP ADO ADORA1 ADORA2B ADPGK ADPRM ADPRS ADRA1D ADRB2 ADRM1 ADSL ADSS2 AEBP1 AEBP2 AEN
AFAP1 AFAP1L1 AFDN AFDN-DT AFF1 AFF4 AFG1L AFG2A AFG2B AFG3L1P AFG3L2 AFMID AFTPH AGA AGAP1 AGAP3 AGBL2 AGBL3 AGBL4 AGBL5 AGFG1 AGFG2 AGGF1 AGK AGL
AGO1 AGO2 AGO3 AGPAT1 AGPAT2 AGPAT4 AGPAT5 AGPS AGRN AGRP AGTPBP1 AGTRAP AHCTF1 AHCY AHCYL1 AHCYL2 AHDC1 AHI1 AHI1-DT AHNAK AHNAK2 AHSA1 AHSA2P AHSG AIDA
AIFM1 AIFM2 AIG1 AIMP1 AIMP2 AIP AIRIM AJM1 AJUBA AK1 AK2 AK3 AK5 AK7 AK8 AK9 AKAP1 AKAP10 AKAP11 AKAP12 AKAP13 AKAP17A AKAP8 AKAP8L AKAP9
AKIP1 AKIRIN1 AKIRIN2 AKR1A1 AKR1B1 AKR7A2 AKT1S1 AKT2 AKTIP ALAD ALAS1 ALCAM ALDH16A1 ALDH18A1 ALDH1B1 ALDH1L2 ALDH2 ALDH3A2 ALDH4A1 ALDH6A1 ALDH7A1 ALDH9A1 ALDOA ALG1 ALG10
ALG10B ALG11 ALG12 ALG13 ALG14 ALG2 ALG3 ALG5 ALG6 ALG8 ALG9 ALKBH1 ALKBH2 ALKBH4 ALKBH5 ALKBH6 ALKBH7 ALKBH8 ALMS1 ALOXE3 ALS2 ALYREF AMACR AMD1 AMDHD1
AMDHD2 AMIGO1 AMIGO3 AMMECR1L AMN1 AMOTL1 AMOTL2 AMPD2 AMZ2 AMZ2P1 ANAPC1 ANAPC10 ANAPC11 ANAPC13 ANAPC15 ANAPC16 ANAPC2 ANAPC4 ANAPC5 ANAPC7 ANG ANGEL1 ANGEL2 ANGPTL2 ANGPTL4
ANGPTL5 ANK2 ANKAR ANKEF1 ANKFY1 ANKH ANKHD1 ANKHD1-EIF4EBP3 ANKIB1 ANKLE1 ANKLE2 ANKMY1 ANKMY2 ANKRA2 ANKRD1 ANKRD10 ANKRD11 ANKRD12 ANKRD13A ANKRD13B ANKRD13C ANKRD13C-DT ANKRD13D ANKRD16 ANKRD17
ANKRD18B ANKRD20A2P ANKRD20A3P ANKRD24 ANKRD26 ANKRD27 ANKRD28 ANKRD30BL ANKRD31 ANKRD33B ANKRD34A ANKRD35 ANKRD36 ANKRD36B ANKRD37 ANKRD39 ANKRD40 ANKRD42 ANKRD44 ANKRD45 ANKRD46 ANKRD49 ANKRD50 ANKRD52 ANKRD53
ANKRD54 ANKS1A ANKS3 ANKZF1 ANLN ANO10 ANO6 ANO8 ANP32A ANP32B ANP32E ANTKMT ANTXR1 ANTXR2 ANXA11 ANXA2 ANXA2R ANXA4 ANXA5 ANXA7 AOPEP AP1AR AP1B1 AP1G1 AP1G2
AP1M1 AP1S1 AP1S2 AP1S3 AP2A1 AP2A2 AP2B1 AP2M1 AP2S1 AP3B1 AP3B2 AP3D1 AP3M1 AP3M2 AP3S1 AP3S2 AP4B1 AP4E1 AP4M1 AP4S1 AP5M1 AP5S1 AP5Z1 APAF1 APBA1
APBA3 APBB1 APBB2 APBB3 APC APEH APEX1 APEX2 APH1A APH1B API5 APIP APLF APLP2 APMAP APOL2 APOLD1 APOM APOO APOOL APP APPBP2 APPL1 APPL2 APRT
APTX AQP11 AQR ARAF ARAP1 ARAP3 ARB2A ARCN1 AREL1 ARF1 ARF3 ARF4 ARF5 ARF6 ARFGAP1 ARFGAP2 ARFGAP3 ARFGEF1 ARFGEF2 ARFIP1 ARFIP2 ARFRP1 ARG2 ARGLU1 ARHGAP1
ARHGAP10 ARHGAP11A ARHGAP11B ARHGAP12 ARHGAP17 ARHGAP18 ARHGAP19 ARHGAP19-SLIT1 ARHGAP21 ARHGAP22 ARHGAP23 ARHGAP26 ARHGAP29 ARHGAP31 ARHGAP33 ARHGAP5 ARHGAP5-AS1 ARHGDIA ARHGDIB ARHGEF1 ARHGEF10 ARHGEF11 ARHGEF12 ARHGEF17 ARHGEF18
ARHGEF2 ARHGEF25 ARHGEF39 ARHGEF40 ARID1A ARID1B ARID2 ARID3A ARID3B ARID4A ARID4B ARID5A ARID5B ARIH1 ARIH2 ARIH2OS ARK2N ARL1 ARL10 ARL13B ARL14EP ARL15 ARL16 ARL17A ARL2
ARL2-SNX15 ARL2BP ARL3 ARL4A ARL4C ARL4D ARL5A ARL5B ARL5C ARL6 ARL6IP1 ARL6IP4 ARL6IP5 ARL6IP6 ARL8A ARL8B ARMC1 ARMC10 ARMC2 ARMC5 ARMC6 ARMC7 ARMC8 ARMC9 ARMCX5
ARMCX5-GPRASP2 ARMCX6 ARMH1 ARMH3 ARMH4 ARNT ARPC1A ARPC1B ARPC2 ARPC3 ARPC4 ARPC4-TTLL3 ARPC5 ARPC5L ARPIN ARPIN-AP3S2 ARPP19 ARRB1 ARRB2 ARRDC1 ARRDC1-AS1 ARRDC2 ARRDC3 ARRDC4 ARSA
ARSB ARSD ARSJ ARSK ARV1 ASAH1 ASAH2B ASAP1 ASAP2 ASAP3 ASB1 ASB13 ASB16-AS1 ASB3 ASB5 ASB6 ASB7 ASB8 ASCC1 ASCC2 ASCC3 ASF1A ASF1B ASH1L ASH2L
ASIC1 ASIC3 ASL ASNS ASNSD1 ASPH ASPHD1 ASPM ASPSCR1 ASTE1 ASXL1 ASXL2 ATAD1 ATAD2 ATAD2B ATAD3A ATAD3B ATAD5 ATE1 ATF1 ATF2 ATF4 ATF5 ATF6 ATF6B
ATF7 ATF7IP ATG10 ATG101 ATG12 ATG13 ATG14 ATG16L1 ATG16L2 ATG2A ATG2B ATG3 ATG4A ATG4B ATG4C ATG4D ATG5 ATG7 ATG9A ATIC ATL1 ATL2 ATL3 ATM ATMIN
ATN1 ATOSA ATOSB ATOX1 ATP10D ATP11A ATP11B ATP13A1 ATP13A2 ATP1A1 ATP1A1-AS1 ATP1B1 ATP1B3 ATP23 ATP2A1 ATP2A2 ATP2B4 ATP5F1A ATP5F1B ATP5F1C ATP5F1D ATP5F1E ATP5IF1 ATP5MC1 ATP5MC2
ATP5MC3 ATP5ME ATP5MF ATP5MF-PTCD1 ATP5MG ATP5MJ ATP5MK ATP5PB ATP5PD ATP5PF ATP5PO ATP6AP1 ATP6AP2 ATP6V0A1 ATP6V0A2 ATP6V0B ATP6V0C ATP6V0D1 ATP6V0E1 ATP6V0E2 ATP6V1A ATP6V1B2 ATP6V1C1 ATP6V1D ATP6V1E1
ATP6V1F ATP6V1G1 ATP6V1G2 ATP6V1H ATP7A ATP7B ATP8A1 ATP8B1 ATP8B2 ATP8B3 ATP9B ATPAF1 ATPAF2 ATPSCKMT ATR ATRAID ATRIP ATRN ATXN1 ATXN10 ATXN1L ATXN2 ATXN2L ATXN3 ATXN7
ATXN7L1 ATXN7L2 ATXN7L3 ATXN7L3B AUH AUNIP AUP1 AURKA AURKAIP1 AURKB AUTS2 AVEN AVIL AVL9 AVPI1 AXDND1 AXIN1 AXIN2 AXL AZI2 AZIN1 AZIN2 B2M B3GALNT2 B3GALT2
B3GALT4 B3GALT6 B3GAT3 B3GLCT B3GNT1 B3GNT2 B3GNT5 B3GNT9 B4GALNT1 B4GALT1 B4GALT2 B4GALT3 B4GALT4 B4GALT5 B4GALT6 B4GALT7 B9D1 B9D2 BABAM1 BABAM2 BACC1 BACE1 BACH2 BAD BAG1
BAG2 BAG3 BAG4 BAG5 BAHD1 BAIAP2 BAIAP2L1 BAK1 BAMBI BANF1 BANP BAP1 BARD1 BARHL1 BASP1 BASP1-AS1 BAX BAZ1A BAZ1B BAZ2A BAZ2B BBC3 BBIP1 BBLN BBOF1
BBS1 BBS10 BBS12 BBS2 BBS4 BBS5 BBS9 BBX BCAP29 BCAP31 BCAR1 BCAR3 BCAS2 BCAS3 BCAS4 BCAT1 BCAT2 BCCIP BCDIN3D BCKDHA BCKDHB BCKDK BCL10 BCL11A BCL2
BCL2L1 BCL2L11 BCL2L12 BCL2L13 BCL2L2 BCL2L2-PABPN1 BCL3 BCL6 BCL7A BCL7B BCL7C BCL9 BCL9L BCLAF1 BCS1L BDKRB1 BDKRB2 BDNF-AS BDP1 BECN1 BEND3 BEND5 BEND6 BET1 BET1L
BEX1 BFAR BHLHE40 BHLHE41 BICC1 BICD1 BICD2 BICDL1 BICDL3P BICRA BID BIN1 BIN3 BIRC2 BIRC3 BIRC5 BIRC6 BIVM BKGD BLCAP BLM BLMH BLOC1S1 BLOC1S1-RDH5 BLOC1S2
BLOC1S3 BLOC1S5 BLOC1S5-TXNDC5 BLOC1S6 BLTP2 BLTP3B BLVRA BLVRB BLZF1 BMAL1 BMAL2 BMERB1 BMF BMI1 BMP1 BMP2K BMPER BMPR1A BMPR2 BMS1 BMS1P4 BNC2 BNIP1 BNIP2 BNIP3
BNIP3L BOC BOD1 BOD1L1 BOLA1 BOLA2 BOLA2B BOLA3 BOLA3-DT BOP1 BORA BORCS5 BORCS6 BORCS7 BORCS7-ASMT BORCS8 BORCS8-MEF2B BPGM BPHL BPNT1 BPNT2 BPTF BRAF BRAP BRAT1
BRCA1 BRCA2 BRD1 BRD10 BRD3 BRD3OS BRD8 BRD9 BRF2 BRI3 BRICD5 BRIP1 BRIX1 BRK1 BRME1 BRMS1 BRMS1L BROX BRPF1 BRPF3 BRWD1 BRWD1-AS1 BRWD3 BSCL2 BSDC1
BSG BSN BSN-DT BTAF1 BTBD1 BTBD10 BTBD19 BTBD3 BTBD7 BTBD8 BTBD9 BTD BTF3 BTF3L4 BTG1 BTG2 BTG3 BTN2A2 BTN2A3P BTN3A1 BTN3A2 BTRC BUB1 BUB1B BUB3
BUD13 BUD23 BUD31 BYSL BZW1 BZW2 C10orf67 C10orf88 C10orf95 C11orf24 C11ORF48 C11orf58 C11orf65 C11orf68 C11orf71 C11orf91 C12orf43 C12orf57 C12orf60 C12orf75 C14orf119 C14orf132 C14orf39 C14orf93 C15orf40
C15orf61 C15orf62 C16orf46 C16orf86 C16orf95 C17orf100 C17orf58 C17orf75 C18ORF21 C18orf32 C18orf54 C19orf12 C19orf25 C19orf44 C19orf47 C19orf48P C19orf53 C19orf73 C1D C1GALT1 C1GALT1C1 C1orf115 C1orf122 C1orf159 C1orf174
C1orf198 C1orf21 C1orf216 C1orf220 C1orf35 C1orf50 C1orf52 C1orf53 C1orf56 C1orf74 C1QBP C1QL4 C1QTNF2 C1RL C1RL-AS1 C20orf141 C20orf144 C20orf96 C21orf58 C21orf91 C22orf23 C22orf39 C22orf46P C2CD2L C2CD3
C2CD4A C2CD5 C2orf15 C2orf42 C2orf68 C2orf69 C2orf76 C3orf18 C3orf38 C3orf52 C3orf62 C4orf33 C4orf36 C4orf46 C5orf15 C5orf22 C5orf24 C5orf34 C5orf63 C6orf120 C6orf52 C6orf62 C6orf89 C7orf25 C7orf57
C8G C8orf33 C8orf44 C8orf44-SGK3 C8orf48 C8orf58 C8orf76 C8orf82 C9orf163 C9orf40 C9orf43 C9orf72 C9orf78 C9orf85 CA12 CA5B CA5BP1 CAAP1 CAB39 CAB39L CABIN1 CABLES2 CABP1 CABYR CACFD1
CACHD1 CACNA1G CACNA1S CACNA2D1 CACNB1 CACNB3 CACNG8 CACTIN CACUL1 CACYBP CAD CADM1 CADPS CAGE1 CAHM CALCOCO1 CALCOCO2 CALD1 CALHM5 CALM1 CALM2 CALM3 CALR CALR3 CALU
CAMK1 CAMK1D CAMK1G CAMK2D CAMK2G CAMK2N2 CAMK4 CAMKK1 CAMKK2 CAMKMT CAMLG CAMSAP1 CAMSAP2 CAMTA1 CAMTA2 CAND1 CANT1 CANX CAP1 CAPN1 CAPN10 CAPN15 CAPN2 CAPN5 CAPN7
CAPNS1 CAPRIN1 CAPRIN2 CAPS2 CAPZA1 CAPZA2 CAPZB CARD19 CARD8 CARD8-AS1 CARF CARHSP1 CARINH CARM1 CARMIL1 CARNMT1 CARS1 CARS2 CASC2 CASC3 CASD1 CASKIN2 CASP2 CASP3 CASP6
CASP7 CASP8AP2 CASP9 CAST CASTOR1 CASTOR2 CASTOR3P CASZ1 CAT CATSPER2P1 CATSPERD CATSPERG CATSPERZ CAV1 CAV2 CAVIN1 CBARP CBFB CBL CBLB CBLL1 CBLN3 CBR3 CBR4 CBX1
CBX2 CBX3 CBX3P2 CBX4 CBX5 CBX8 CC2D1A CC2D1B CC2D2A CC2D2B CCAR1 CCAR2 CCDC102B CCDC106 CCDC107 CCDC112 CCDC117 CCDC12 CCDC121 CCDC122 CCDC124 CCDC126 CCDC127 CCDC13 CCDC136
CCDC137 CCDC138 CCDC14 CCDC142 CCDC144BP CCDC146 CCDC148 CCDC15 CCDC150 CCDC157 CCDC159 CCDC163 CCDC167 CCDC171 CCDC174 CCDC18 CCDC180 CCDC184 CCDC186 CCDC191 CCDC24 CCDC25 CCDC28A CCDC28B CCDC32
CCDC34 CCDC38 CCDC39 CCDC40 CCDC43 CCDC47 CCDC50 CCDC51 CCDC57 CCDC59 CCDC6 CCDC61 CCDC63 CCDC7 CCDC71 CCDC71L CCDC74A CCDC74B CCDC77 CCDC78 CCDC80 CCDC82 CCDC83 CCDC85A CCDC85B
CCDC85C CCDC86 CCDC87 CCDC88A CCDC89 CCDC9 CCDC90B CCDC92 CCDC93 CCDC97 CCDC9B CCL2 CCL26 CCM2 CCN1 CCN2 CCN5 CCNA2 CCNB1 CCNB1IP1 CCNB2 CCNC CCND1 CCND3 CCNDBP1
CCNE1 CCNE2 CCNF CCNG1 CCNG2 CCNH CCNI CCNJ CCNJL CCNK CCNL1 CCNL2 CCNQ CCNT1 CCNT2 CCNYL1 CCP110 CCPG1 CCR10 CCS CCSAP CCSER2 CCT2 CCT3 CCT4
CCT5 CCT6A CCT6A2P CCT6A3P CCT6B CCT7 CCT8 CCZ1 CCZ1B CD109 CD151 CD164 CD274 CD276 CD2AP CD2BP2 CD320 CD44 CD46 CD47 CD55 CD58 CD59 CD63 CD68
CD81 CD83 CD8A CD99L2 CD99P1 CDADC1 CDAN1 CDC123 CDC14A CDC14B CDC16 CDC20 CDC20B CDC23 CDC25A CDC25B CDC25C CDC26 CDC27 CDC34 CDC37 CDC37L1 CDC40 CDC42 CDC42BPA
CDC42BPB CDC42EP1 CDC42EP2 CDC42EP3 CDC42EP4 CDC42EP5 CDC42SE1 CDC42SE2 CDC45 CDC50A CDC5L CDC6 CDC7 CDC73 CDCA2 CDCA3 CDCA4 CDCA5 CDCA7 CDCA7L CDCA8 CDH11 CDH13 CDH15 CDH2
CDH24 CDHR2 CDIN1 CDIP1 CDIPT CDK1 CDK10 CDK11A CDK11B CDK12 CDK13 CDK16 CDK17 CDK19 CDK2 CDK20 CDK2AP1 CDK2AP2 CDK4 CDK5 CDK5R1 CDK5R2 CDK5RAP1 CDK5RAP2 CDK5RAP3
CDK7 CDK8 CDK9 CDKAL1 CDKL1 CDKL2 CDKL3 CDKL5 CDKN1B CDKN1C CDKN2A CDKN2A-AS1 CDKN2AIP CDKN2B CDKN2B-AS1 CDKN2C CDKN2D CDKN3 CDNF CDO1 CDON CDPF1 CDR2 CDR2L CDRT15P3
CDS2 CDT1 CDV3 CEBPB CEBPD CEBPG CEBPZ CELF1 CELF6 CELSR3 CEMIP CEMIP2 CEMP1 CENATAC CEND1 CENPA CENPB CENPBD1P CENPC CENPE CENPF CENPH CENPI CENPK CENPL
CENPM CENPN CENPO CENPP CENPQ CENPS CENPS-CORT CENPT CENPU CENPV CENPW CEP104 CEP112 CEP120 CEP126 CEP131 CEP135 CEP15 CEP152 CEP162 CEP164 CEP170 CEP19 CEP192 CEP20
CEP250 CEP290 CEP295 CEP350 CEP41 CEP43 CEP44 CEP55 CEP57 CEP57L1 CEP63 CEP68 CEP70 CEP72 CEP76 CEP78 CEP83 CEP85 CEP85L CEP89 CEP95 CEP97 CEPT1 CERCAM CERK
CERS2 CERS5 CERS6 CERT1 CES2 CETN2 CETN3 CETN4P CFAP119 CFAP144 CFAP184 CFAP20 CFAP206 CFAP20DC CFAP210 CFAP263 CFAP276 CFAP298 CFAP299 CFAP36 CFAP410 CFAP418 CFAP43 CFAP46 CFAP52
CFAP53 CFAP57 CFAP58 CFAP61 CFAP65 CFAP68 CFAP69 CFAP70 CFAP77 CFAP91 CFAP97 CFAP97D1 CFDP1 CFL1 CFL1P1 CFL2 CFLAR CGB7 CGGBP1 CGRRF1 CH25H CHAC1 CHAC2 CHAF1A CHAF1B
CHAMP1 CHCHD1 CHCHD10 CHCHD2 CHCHD3 CHCHD4 CHCHD5 CHCHD6 CHCHD7 CHCT1 CHD1 CHD1L CHD2 CHD3 CHD4 CHD6 CHD8 CHD9 CHEK1 CHEK2 CHERP CHFR CHGB CHI3L2 CHIC2
CHKA CHKB CHKB-CPT1B CHLSN CHM CHMP1A CHMP1B CHMP2A CHMP3 CHMP4A CHMP4B CHMP5 CHMP6 CHN1 CHORDC1 CHP1 CHPF CHPF2 CHPT1 CHRAC1 CHRNA5 CHRNA9 CHRNB2 CHST11 CHST12
CHST3 CHSY1 CHTF18 CHTF8 CHTOP CHUK CHURC1 CHURC1-FNTB CIAO1 CIAO2A CIAO2B CIAO3 CIAPIN1 CIART CIB1 CIBAR1 CIBAR1-DT CIDECP1 CILK1 CIMIP5 CIMIP6 CINP CIP2A CIPC CIRBP
CIRBP-AS1 CIRSR CISD1 CISD2 CISD3 CISH CIT CITED2 CITED4 CIZ1 CKAP2 CKAP2L CKAP4 CKAP5 CKB CKLF CKLF-CMTM1 CKMT1A CKMT1B CKS1B CKS2 CLASP1 CLASP2 CLASRP CLBA1
CLCC1 CLCF1 CLCN2 CLCN3 CLCN5 CLCN6 CLCN7 CLDN12 CLDND1 CLDND2 CLEC11A CLEC16A CLGN CLHC1 CLIC4 CLINT1 CLIP1 CLIP2 CLIP4 CLK1 CLK2 CLK4 CLMP CLN3 CLN5
CLN6 CLN8 CLNS1A CLOCK CLP1 CLPB CLPP CLPTM1 CLPTM1L CLPX CLSPN CLSTN1 CLTA CLTB CLTC CLTCL1 CLU CLUH CLYBL CMAS CMBL CMC1 CMC2 CMPK1 CMPK2
CMSS1 CMTM3 CMTM6 CMTM7 CMTR1 CMTR2 CNBP CNDP2 CNEP1R1 CNIH1 CNIH2 CNIH3 CNIH4 CNKSR3 CNN2 CNN3 CNNM2 CNNM3 CNOT1 CNOT10 CNOT11 CNOT12 CNOT2 CNOT3 CNOT4
CNOT6 CNOT6L CNOT7 CNOT8 CNOT9 CNP CNPPD1 CNPY2 CNPY3 CNPY4 CNRIP1 CNST CNTD1 CNTLN CNTNAP1 CNTNAP2 CNTROB COA1 COA3 COA4 COA5 COA6 COA7 COA8 COASY
COBLL1 COG1 COG2 COG3 COG4 COG5 COG6 COG7 COG8 COIL COL13A1 COL1A1 COL27A1 COL3A1 COL4A1 COL4A2 COL5A1 COL6A1 COL6A4P1 COL7A1 COL9A2 COLEC12 COLGALT1 COMMD1 COMMD10
COMMD2 COMMD3 COMMD3-BMI1 COMMD4 COMMD5 COMMD6 COMMD7 COMMD8 COMMD9 COMT COMTD1 COP1 COPA COPB1 COPB2 COPE COPG1 COPG2 COPRS COPS2 COPS3 COPS4 COPS5 COPS6 COPS7A
COPS7B COPS8 COPS9 COPZ1 COQ10A COQ10B COQ2 COQ3 COQ4 COQ5 COQ6 COQ7 COQ8A COQ8B COQ9 CORIN CORO1A CORO1B CORO1C CORO6 CORO7 CORO7-PAM16 COTL1 COX10 COX11
COX14 COX15 COX16 COX18 COX19 COX20 COX4I1 COX5A COX5B COX6A1 COX6B1 COX6C COX7A2 COX7A2L COX7B COX8A COXFA4 COXFA4L2 CPA4 CPAP CPD CPE CPEB2 CPEB3 CPEB4
CPED1 CPLANE1 CPLANE2 CPLX1 CPLX2 CPNE1 CPNE4 CPNE8 CPNE9 CPOX CPPED1 CPS1 CPSF1 CPSF2 CPSF3 CPSF4 CPSF6 CPSF7 CPT1A CPT1C CPT2 CPTP CR1L CRABP2 CRADD
CRAMP1 CRAT CRBN CRCP CREB1 CREB3 CREB3L1 CREB3L2 CREB3L4 CREBBP CREBL2 CREBRF CREBZF CREG2 CRELD1 CRELD2 CREM CRH CRIM1 CRIP1 CRIP2 CRIPT CRISPLD2 CRK CRKL
CRLF3 CRLS1 CRNDE CROT CRTAP CRTC2 CRTC3 CRY1 CRY2 CRYBG1 CRYL1 CRYM CRYZ CRYZL1 CS CSAD CSAG1 CSDE1 CSE1L CSF1 CSF1R CSGALNACT2 CSK CSKMT CSNK1A1
CSNK1D CSNK1G1 CSNK1G2 CSNK1G3 CSNK2A1 CSNK2A2 CSPP1 CSRNP1 CSRNP2 CSRP1 CSRP2 CST3 CSTB CSTF1 CSTF2 CSTF2T CSTF3 CSTPP1 CT62 CTBP1 CTBP1-DT CTBP2 CTBS CTC1 CTCF
CTDNEP1 CTDP1 CTDSP1 CTDSP2 CTDSPL CTDSPL2 CTF1 CTH CTHRC1 CTIF CTNNA1 CTNNAL1 CTNNB1 CTNNBIP1 CTNNBL1 CTNND1 CTNS CTPS1 CTPS2 CTR9 CTSA CTSB CTSC CTSD CTSF
CTSL CTSO CTSV CTTN CTTNBP2NL CTU1 CTU2 CTXN1 CUEDC2 CUL1 CUL2 CUL3 CUL4A CUL5 CUL7 CUL9 CUTA CUTC CUX1 CWC15 CWC22 CWC25 CWC27 CWF19L1 CWF19L2
CXCL2 CXorf38 CXorf58 CXXC1 CXXC5 CYB561 CYB561A3 CYB561D1 CYB561D2 CYB5B CYB5D1 CYB5D2 CYB5R1 CYB5R4 CYB5R5 CYBC1 CYBRD1 CYC1 CYCS CYFIP1 CYFIP2 CYLD CYP1B1 CYP20A1 CYP2R1
CYP46A1 CYP4V2 CYP4Z1 CYP51A1 CYREN CYRIB CYSRT1 CYSTM1 CYTH1 CYTH2 CYTH3 CYTOR CZIB D2HGDH DAAM1 DAB2 DACH1 DACT1 DACT3 DAD1 DAG1 DAGLA DAGLB DALRD3 DANCR
DAP DAP3 DAPK2 DAPK3 DARS1 DARS2 DAW1 DAZAP1 DAZAP2 DBF4 DBF4B DBI DBIL5P DBN1 DBNL DBP DBR1 DBT DCAF1 DCAF10 DCAF11 DCAF12 DCAF13 DCAF15 DCAF16
DCAF17 DCAF4 DCAF5 DCAF6 DCAF7 DCAF8 DCAKD DCBLD1 DCBLD2 DCDC1 DCK DCLK2 DCLRE1A DCLRE1B DCLRE1C DCP1A DCP1B DCP2 DCPH1 DCPS DCTD DCTN1 DCTN2 DCTN3 DCTN4
DCTN5 DCTN6 DCTPP1 DCUN1D1 DCUN1D2 DCUN1D3 DCUN1D4 DCUN1D5 DCXR DDA1 DDAH1 DDAH2 DDB1 DDB2 DDHD1 DDHD2 DDI2 DDIAS DDIT3 DDIT4 DDIT4L DDOST DDR2 DDRGK1 DDT
DDTL DDX1 DDX10 DDX11 DDX11L1 DDX11L10 DDX11L2 DDX11L9 DDX12P DDX18 DDX19A DDX19B DDX20 DDX21 DDX23 DDX24 DDX25 DDX27 DDX28 DDX31 DDX39A DDX39B DDX3X DDX41 DDX42
DDX46 DDX47 DDX49 DDX5 DDX50 DDX51 DDX52 DDX54 DDX55 DDX56 DDX59 DDX6 DDX60 DDX60L DEAF1 DECR2 DEDD DEDD2 DEF8 DEGS1 DEK DELE1 DENND10 DENND10P1 DENND11
DENND1A DENND2B DENND3 DENND4A DENND4B DENND5A DENND5B DENND6A DENND6B DENR DEPDC1 DEPDC1B DEPDC4 DEPDC5 DEPDC7 DEPP1 DEPTOR DERA DERL1 DERL2 DESI2 DET1 DFFA DFFB DGAT1
DGCR2 DGCR6L DGCR8 DGKE DGKH DGKI DGLUCY DGUOK DHCR7 DHDDS DHFR2 DHODH DHPS DHRS1 DHRS11 DHRS12 DHRS13 DHRS3 DHRS4 DHRS4-AS1 DHRS7 DHRS7B DHTKD1 DHX15 DHX29
DHX30 DHX33 DHX34 DHX35 DHX36 DHX37 DHX38 DHX40 DHX57 DHX8 DHX9 DIABLO DIAPH1 DIAPH3 DIDO1 DIMT1 DIP2A DIP2B DIP2C DIPK1A DIRAS3 DIS3 DIS3L DIS3L2 DISC1
DISP1 DISP2 DISP3 DIXDC1 DKC1 DKFZP434A062 DKK1 DKK2 DKKL1 DLAT DLC1 DLD DLEU1 DLEU2 DLG1 DLG2 DLG4 DLG5 DLGAP5 DLK2 DLL4 DLST DLX2 DLX6 DMAC1
DMAC2 DMAC2L DMAP1 DMPK DMTF1 DMWD DMXL1 DMXL2 DNA2 DNAAF1 DNAAF10 DNAAF11 DNAAF19 DNAAF2 DNAAF3 DNAAF4-CCPG1 DNAAF5 DNAAF8 DNAAF9 DNAH14 DNAH3 DNAH7 DNAI1 DNAI4 DNAI7
DNAJA1 DNAJA2 DNAJA3 DNAJB1 DNAJB11 DNAJB12 DNAJB14 DNAJB2 DNAJB4 DNAJB5 DNAJB6 DNAJB9 DNAJC1 DNAJC10 DNAJC11 DNAJC13 DNAJC14 DNAJC15 DNAJC16 DNAJC17 DNAJC19 DNAJC2 DNAJC21 DNAJC22 DNAJC24
DNAJC25 DNAJC25-GNG10 DNAJC27 DNAJC27-AS1 DNAJC28 DNAJC3 DNAJC30 DNAJC4 DNAJC5 DNAJC6 DNAJC7 DNAJC8 DNAJC9 DNAJC9-AS1 DNAL1 DNALI1 DNASE1L1 DNASE2 DNER DNLZ DNM1 DNM1L DNM1P41 DNM1P46 DNM2
DNM3 DNM3OS DNMBP DNMT1 DNMT3A DNMT3B DNPEP DNPH1 DNTTIP1 DNTTIP2 DOC2GP DOCK1 DOCK11 DOCK4 DOCK5 DOCK6 DOCK7 DOHH DOK6 DOLK DOLPP1 DONSON DOP1A DOT1L DPAGT1
DPCD DPF1 DPF2 DPF3 DPH1 DPH2 DPH3 DPH5 DPH6 DPH7 DPM1 DPM2 DPM3 DPP3 DPP7 DPP8 DPP9 DPY19L1 DPY19L2 DPY19L2P2 DPY19L2P3 DPY19L3 DPY19L4 DPY30 DPYD
DPYSL3 DR1 DRAM1 DRAM2 DRAP1 DRAXIN DRC10 DRC2 DRC3 DRC4 DRC8 DRC9 DRG1 DRG2 DROSHA DSCC1 DSE DSEL DSN1 DSTN DSTYK DTD1 DTD2 DTL DTNB
DTWD1 DTWD2 DTX2 DTX3L DTX4 DTYMK DUS1L DUS2 DUS3L DUS4L DUSP1 DUSP10 DUSP11 DUSP12 DUSP14 DUSP15 DUSP16 DUSP18 DUSP19 DUSP2 DUSP22 DUSP23 DUSP28 DUSP3 DUSP4
DUSP5 DUSP5P1 DUSP6 DUSP7 DUT DVL2 DVL3 DXO DYM DYNC1H1 DYNC1I1 DYNC1I2 DYNC1LI1 DYNC1LI2 DYNC2H1 DYNC2I1 DYNC2I2 DYNC2LI1 DYNLL1 DYNLL2 DYNLRB1 DYNLRB2 DYNLT1 DYNLT2 DYNLT2B
DYNLT4 DYRK1A DYRK1B DYRK2 DYRK3 DZANK1 DZIP1 DZIP1L DZIP3 E2F1 E2F2 E2F3 E2F4 E2F5 E2F6 E2F7 E2F8 E4F1 EAF1 EAF2 EAPP EARS2 EBAG9 EBF1 EBNA1BP2
EBPL ECD ECE1 ECE2 ECH1 ECHDC1 ECHS1 ECI1 ECI2 ECPAS ECSIT EDA2R EDC3 EDC4 EDEM1 EDEM2 EDEM3 EDF1 EDIL3 EDN1 EDRF1 EEA1 EED EEF1A1 EEF1AKMT1
EEF1AKMT2 EEF1AKMT3 EEF1B2 EEF1D EEF1E1 EEF1E1-BLOC1S5 EEF1G EEF2 EEF2K EEF2KMT EEFSEC EEIG1 EEIG2 EEPD1 EFCAB10 EFCAB11 EFCAB12 EFCAB13 EFCAB14 EFCAB6 EFCAB7 EFEMP1 EFEMP2 EFHC1 EFHD1
EFHD2 EFL1 EFNA1 EFNA4 EFNA5 EFNB1 EFNB2 EFNB3 EFR3A EFR3B EFTUD2 EGFR EGLN2 EGR1 EGR3 EGR4 EHBP1L1 EHD1 EHD2 EHD3 EHD4 EHMT1 EI24 EID1 EID2
EID2B EIF1 EIF1AD EIF1AX EIF1B EIF2A EIF2AK1 EIF2AK2 EIF2AK3 EIF2AK4 EIF2B1 EIF2B2 EIF2B3 EIF2B4 EIF2B5 EIF2D EIF2S1 EIF2S2 EIF2S3 EIF3A EIF3B EIF3C EIF3CL EIF3D EIF3E
EIF3F EIF3G EIF3H EIF3I EIF3J EIF3K EIF3L EIF3M EIF4A1 EIF4A2 EIF4A3 EIF4B EIF4E EIF4E2 EIF4EBP1 EIF4EBP2 EIF4EBP3 EIF4ENIF1 EIF4G1 EIF4G2 EIF4G3 EIF4H EIF5 EIF5A EIF5A2
EIF5B EIF6 EIPR1 ELAC1 ELAC2 ELAPOR1 ELAPOR2 ELAVL1 ELAVL2 ELAVL3 ELK1 ELK3 ELK4 ELL ELL2 ELL3 ELMO2 ELMO3 ELMOD2 ELMOD3 ELN ELOA ELOB ELOC ELOF1
ELOVL1 ELOVL2 ELOVL4 ELOVL5 ELOVL6 ELP1 ELP2 ELP3 ELP4 ELP5 ELP6 EMC1 EMC10 EMC2 EMC3 EMC4 EMC6 EMC7 EMC8 EMC9 EMD EME1 EME2 EMG1 EMILIN1
EML1 EML2 EML3 EML4 EML6 EMP1 EMP2 EMP3 EMSY ENAH ENC1 ENDOD1 ENDOG ENDOV ENG ENGASE ENKD1 ENKUR ENO1 ENO1-AS1 ENO3 ENO4 ENOPH1 ENOSF1 ENOX1

Gene set: SIN3A_SK-N-SH_hg19_2
